Organism: Canis lupus familiaris
Source: Gene Ontology annotations
Aspect: biological process
Evidence codes: IBA biological aspect of ancestor; IEA electronic annotation

Genes annotated directly (2):
- KCNH1 (potassium voltage-gated channel subfamily H member 1): involved in, IBA
- SV2B (synaptic vesicle glycoprotein 2B): involved in, IBA; IEA

Genes annotated directly: involved in, IEA (8):
ATP2B3, CACNA1A, CACNA1D, CACNB2, CALB1, CALB2, SCGN, TSPOAP1

GO term: regulation of presynaptic cytosolic calcium ion concentration
Any process that regulates the concentration of calcium in the presynaptic cytosol.
Identifier: GO:0099509
Synonyms: regulation of presynaptic cytosolic calcium levels
Parent terms: is a regulation of cytosolic calcium ion concentration; is a neuron cellular homeostasis
